ErbB signaling pathway
Danio rerio, FishEnrichr library KEGG 2019

Set type: genes taking part in a curated pathway

Genes (102):
stat5a, nras, mapk8b, abl1, cdkn1bb, braf, rps6kb1b, elk1, zgc:55558, plcg2, map2k2b, erbb3b, pak4, nrg2b, camk2b1, pak6b, prkcg, hrasa, camk2d2, cblb, erbb2, mtor, mycb, mapk8a, pak2b,
pik3cd, hbegfa, cdkn1ba, nck2b, mapk1, pak5, si:ch73-383l1.1, pik3r2, shc2, ptk2aa, egf, raf1a, sos2, prkcba, abl2, nrg3b, gab1, badb, crkl, ptk2ab, nck1a, pik3cb, kras, mapk10, jun,
prkcbb, camk2d1, cdkn1a, map2k2a, pak2a, mapk9, map2k7, akt2l, gsk3ba, akt2, pik3ca, camk2a, erbb4b, prkcaa, erbb3a, egfra, map2k4a, grb2a, grb2b, raf1b, araf, nck2a, crk, camk2b, gsk3aa,
hrasb, camk2g1, nck1b, plcg1, pak1, akt3a, akt1, tgfa, cbl, prkcab, nrg1, pik3r1, src, map2k4b, eif4ebp1, erbb4a, stat5b, akt3b, pik3r3b, shc1, btc, mapk3, camk2g2, map2k1, rps6kb1a,
sos1, shc3
